Curated Gene Ontology annotations of one organism
Evidence codes: ISS sequence or structural similarity

mitochondrial electron transport, NADH to ubiquinone (biological process, GO:0006120)
- MT-ND3 (NADH-ubiquinone oxidoreductase chain 3): involved in, ISS

NADH dehydrogenase (ubiquinone) activity (molecular function, GO:0008137)
- MT-ND3: enables, ISS

mitochondrial inner membrane (cellular component, GO:0005743)
- MT-ND3: located in, ISS

Organism: Peromyscus sejugis
